# PMC7590211 F4

Organism: Homo sapiens
Source: Enrichr library PFOCR Pathways 2023
Set type: genes read from a pathway figure of a published paper
Resource: https://pfocr.wikipathways.org/

Genes (28):
CCL19, CCL19-PS1, CCL21, CCL21A, CCL21B, CCL21D, CXCL13, GM10591, GM12407, GM13304, GM21104, GM2564, JAK1, JAK2, MMP2, MMP9, NLK, REL, RELB, SPHK1, STAT3, TRIM14, TRIM27, TRIM29, TRIM31,
TRIM40, USP14, VPS35

Study: PMC7590211
